Organism: Rattus norvegicus
Source: Alliance of Genome Resources disease annotations
Evidence codes: IEA electronic annotation

Associated genes (1):
- Twist1 (twist family bHLH transcription factor 1): implicated via orthology, IEA based on TWIST1 (Hsa)

Disease: Sweeney-Cox syndrome
A syndrome that is characterized by striking facial dysostosis, including hypertelorism, deficiencies of the eyelids and facial bones, cleft palate/velopharyngeal insufficiency, and low-set cupped ears and has material basis in heterozygous mutation in the TWIST1 gene on chromosome 7p21.
Identifier: DOID:0080538
Synonyms: SWCOS
Parent terms: is a autosomal dominant disease; is a syndrome; is a Craniofacial Abnormalities
